Cryptosporidiosis
Homo sapiens, Enrichr library DisGeNET

Set type: genes associated with a disease
Resource: https://www.disgenet.org

Genes (17):
IL1B, BRAP, CD7, ICAM1, CCR5, IFNG, TNF, IMPA1, IL10, MIR221, RAC1, TAC1, TAAR5, PDPN, CDC42, NR2E3, MBL2
